Organism: Homo sapiens
Source: Gene Ontology annotations
Aspect: molecular function
Evidence codes: IDA direct assay; IEA electronic annotation; NAS non-traceable author statement

Genes annotated directly (6):
- ALB (albumin): enables, IDA PMID:16169013
- AZU1 (azurocidin 1): enables, NAS PMID:10534120
- CHRNA7 (cholinergic receptor nicotinic alpha 7 subunit): enables, IDA PMID:12508119
- DSG1 (desmoglein 1): enables, NAS PMID:12582396
- EPHX2 (epoxide hydrolase 2): enables, IDA (has input N-cyclohexyl-N'-(4-iodophenyl)urea) PMID:15096040
- TMEM181 (transmembrane protein 181): enables, IDA PMID:19965467; IEA

Genes annotated directly: enables, IEA (5):
- A4GALT (alpha 1,4-galactosyltransferase (P1PK blood group))
- ASS1 (argininosuccinate synthase 1)
- GSTP1 (glutathione S-transferase pi 1)
- GUCY2C (guanylate cyclase 2C)
- PHAX (phosphorylated adaptor for RNA export)

GO term: toxic substance binding
Binding to a toxic substance, a poisonous substance that causes damage to biological systems.
Identifier: GO:0015643
Parent terms: is a binding
